# endodermal cell fate determination

Organism: Caenorhabditis elegans
Source: Gene Ontology annotations
Aspect: biological process
Evidence codes: IGI genetic interaction

The cell fate determination process in which a cell becomes capable of differentiating autonomously into an endoderm cell regardless of its environment; upon determination, the cell fate cannot be reversed.

Genes annotated directly (1):
- elt-7 (Transcription factor elt-7): involved in, IGI with elt-2 PMID:20807527

Identifier: GO:0007493
Synonyms: endoderm cell fate determination
Parent terms: is a cell fate determination; part of endodermal cell fate commitment
